arterial endothelial cell fate commitment
Gallus gallus, Gene Ontology annotations

The commitment of a cell to an arterial endothelial cell fate and its capacity to differentiate into an arterial endothelial cell.

Identifier: GO:0060844
Parent terms: is a blood vessel endothelial cell fate commitment; part of arterial endothelial cell differentiation
Child terms with annotated genes: Notch signaling pathway involved in arterial endothelial cell fate commitment (1)
Aspect: biological process
Evidence codes: IEA electronic annotation

Genes annotated directly (1):
- RBPJ (recombination signal binding protein for immunoglobulin kappa J region): involved in, IEA

Further genes annotated to more specific terms (1):
DLL1
